# L-threonine biosynthetic process

Organism: Candidozyma auris
Source: Gene Ontology annotations
Aspect: biological process
Evidence codes: IEA electronic annotation

The chemical reactions and pathways resulting in the formation of L-threonine (2-amino-3-hydroxybutyric acid), a polar, uncharged, essential amino acid found in peptide linkage in proteins.

Genes annotated directly (1):
- CJI97_003721: acts upstream of or within, IEA

Identifier: GO:0009088
Synonyms: threonine anabolism; threonine biosynthesis; threonine formation; threonine synthesis
Parent terms: is a L-threonine metabolic process; is a aspartate family amino acid biosynthetic process
